Hematopoietic stem cell, Bone
Mus musculus, CellMarker 2.0

Cell Ontology: CL:0000037
Papers: Single-cell analysis of mixed-lineage states leading to a binary cell fate choice. Nature 2016 (PMID 27580035)
Tissue: Bone
Condition: normal

Marker genes (17):
- Gvin-ps2 (GTPase, very large interferon inducible, pseudogene 2): reported as Gm17757; single-cell sequencing (PMID 27580035)
- Pigr (polymeric immunoglobulin receptor): single-cell sequencing (PMID 27580035)
- Hlf (HLF transcription factor, PAR bZIP family): single-cell sequencing (PMID 27580035)
- Mecom (MDS1 and EVI1 complex locus): single-cell sequencing (PMID 27580035)
- Meis1 (Meis homeobox 1): single-cell sequencing (PMID 27580035)
- Cavin1 (caveolae associated 1): reported as Ptrf; single-cell sequencing (PMID 27580035)
- Mpl (Mpl proto-oncogene, thrombopoietin receptor): single-cell sequencing (PMID 27580035)
- Pbx1 (pre B cell leukemia homeobox 1): single-cell sequencing (PMID 27580035)
- Btg2 (BTG anti-proliferation factor 2): single-cell sequencing (PMID 27580035)
- Sox4 (SRY (sex determining region Y)-box 4): single-cell sequencing (PMID 27580035)
- Fosb (Fos B proto-oncogene, AP-1 transcription factor subunit): single-cell sequencing (PMID 27580035)
- Ctla2a (cytotoxic T lymphocyte-associated protein 2 alpha): single-cell sequencing (PMID 27580035)
- Tsc22d1 (TSC22 domain family, member 1): single-cell sequencing (PMID 27580035)
- Satb1 (special AT-rich sequence binding protein 1): single-cell sequencing (PMID 27580035)
- Gata2 (GATA binding protein 2): single-cell sequencing (PMID 27580035)
- Ikzf2 (IKAROS family zinc finger 2): single-cell sequencing (PMID 27580035)
- Egr1 (early growth response 1): single-cell sequencing (PMID 27580035)
